Organism: Homo sapiens
Source: Alliance of Genome Resources disease annotations
Evidence codes: IAGP association of genotype and phenotype; IDA direct assay; IEA electronic annotation; IEP expression pattern

Associated genes (9):
- CDKN1A (cyclin dependent kinase inhibitor 1A): marker, IEP PMID:11903577
- CDKN2A (cyclin dependent kinase inhibitor 2A): marker via orthology, IEA based on Cdkn2a (Rno)
- FAS (Fas cell surface death receptor): marker, IEP PMID:9605741
- FASLG (Fas ligand): marker, IEP PMID:9605741
- GSTT1 (glutathione S-transferase theta 1): implicated, IAGP PMID:15526353
- MYC (MYC proto-oncogene, bHLH transcription factor): implicated via orthology, IEA based on Myc (Rno)
- PTGS2 (prostaglandin-endoperoxide synthase 2): implicated, IAGP PMID:16083713
- TP53 (tumor protein p53): marker via orthology, IEA based on Tp53 (Rno)
- TRPA1 (transient receptor potential cation channel subfamily A member 1): implicated, IDA PMID:32064725

Further genes annotated to more specific terms (228):
RUNX3, MIR29A, RNF6, IL1R2, FGFR4, MIR31, CTNNA3, SOD2, VSIG10L, DPP4, IL13, EFNB2, SMO, BMI1, KMT2D, BCL2, NOS3, CLDN3, CXCL8, MIR21, GSTP1, MBD4, HMOX1, CXCL2, IL4R,
PIK3CA, GPX7, RICTOR, KRT7, DNMT3B, ZNF793, BRCA1, TET3, GPX3, CCL26, CYP1A1, SEC14L1, BECN1, MIR31HG, ERCC1, ANG, KDM4C, PTGES, SEC14L3, FOXP1, CXCL1, BST2, PECAM1, SLC7A5, BHLHE41,
TGFB1, SEC14L5, TBC1D32, PTGER2, MIR223, ANKRD27, HLA-DQA1, RUNX1, TNFAIP3, MMP12, CHRNB4, EZH2, SEC14L4, GRB7, MKI67, IL1B, QSOX1, CHRNA7, MSH2, KDR, LMNA, IL5, TJP1, CAPN14, CCL5,
MIR432, PTGER3, MIR127, SLC16A10, TNF, IL10, WWOX, HOXB7, F11R, CBX8, ABL1, SLC1A5, AZGP1, CXCR4, CYP1B1, KMT2C, CHRNA5, DCC, RFC1, GLI2, PCSK5, FES, EPHB4, NDC1, GHRL,
MEGF10, PTEN, SOCS1, STAT3, CDC5L, ZIC3, NOG, COL14A1, TAP1, KDM5B, GMPPA, AXIN1, XRCC1, JAK2, MYCN, GATA6, CLPTM1L, CXCL3, EPB41L3, MIR155, CYP26A1, CTHRC1, CENPC, EMX2, IGFBP3,
MUC2, RAD21, KRT16, ARID1A, TERT, TP63, JUNB, TGFBR2, PAGR1, EHMT1, AKT1, DAB2IP, MMP1, CDKN2B, IFT172, SEC14L2, TNFRSF10A, MMP2, CPLANE2, FAT1, GSTM1, CYP19A1, VDR, B3GAT2, MAP3K1,
AAAS, FUBP1, PTCH1, HNF1B, CTNNA1, SULT1A1, ASCC1, KRT14, VIPR1, BIRC3, MLH1, CYP2C19, BMP6, CYP24A1, FGF2, EHMT2, CASP8, MSR1, ERBB4, HTRA1, RUNX2, FAP, MYD88, PTGER4, XPO1,
BUD13, SOX2, PSMB9, ALB, WRAP53, DYNC2H1, CD40LG, RHBDF2, LZTS1, KDM6A, PTPRT, CDX2, PTGS1, SETD5, EFTUD2, FANCA, MIR193A, TET2, BMP4, FN1, MMP3, CALR, TAP2, CTSB, SLC67A1,
ACOD1, FBN1, SHH, MGMT, SPRY2, MIR10A, HEIH, PLA2G2A, KAT2B, AZIN1, MMP14, TLR2, ATM, CA12, SPEN, MXI1, HLA-DQB1, MIR494, MMP9, CLDN4, EGFR, IDH2, MIR4458, PBX3, NOS1,
FOXA1, SEC14L6, BRCA2

Disease: esophageal disease
A gastrointestinal system disease that is located in the esophagus.
Identifier: DOID:6050
Synonyms: esophageal diseases
Parent terms: is a gastrointestinal system disease
Child terms with annotated genes: esophageal atresia (8); esophageal varix (1); esophagitis (26); Esophageal Neoplasms (167); Deglutition Disorders (19); Esophageal Fistula (14); dyskinesia of esophagus (18); Barrett's esophagus (26)
